Organism: Homo sapiens
Source: Enrichr library Rummagene signatures
Set type: gene sets mined from supplementary tables of open-access papers
Resource: https://rummagene.com/

Labelled up (188):
AADAT, ABI3BP, ACSS3, ADAM18, ADAMTS19, ADCY4, AKR1C1, AKR1C2, AKR1C3, AKR1C4, ALPG, ALPI, ALPK2, ALPP, ANKRD53, AOC1, APOL1, APOL2, APOL3, APOL4, ARMCX1, ARMCX2, BMP2, BNC2, BST2,
C1RL, C1S, CA2, CACNA1I, CAPN8, CASQ1, CDH13, CDH18, CDH4, CEACAM1, CEACAM5, CEACAM6, CEACAM7, CERS6, CGREF1, CHRM1, CNTLN, COL28A1, COL4A6, COL6A5, CPS1, CPXM2, CROCC, CYSLTR2, DCAF4,
DCAF4L1, DCAF4L2, DHRS4, DHRS4L1, DHRS4L2, DMKN, DPPA5, ELAVL2, EPHX3, EVC, EVC2, F5, FAM110C, FAM221A, FAT3, FITM1, FKBP10, FZD10, GABRB3, GABRP, GABRR2, GALNT5, GCNT4, GDF9, GNAZ,
GPBAR1, GPC6, GPR141, GSTM1, GSTM5, GUCA1A, GUCA1ANB-GUCA1A, ID4, IL15, IL15RA, INTS6L, KATNAL2, KCNJ16, KL, LGR6, LMF1, LRIG3, LRRC34, LYG1, LYPD6, MAEL, MAL, MCOLN3, MEF2C, MELTF,
MFAP3L, MGMT, MIA, MSRA, MTARC2, MYB, MYH15, MYLK2, MYO16, N4BP2L1, NCMAP, NKAPL, NME8, NR0B1, OCIAD2, OMG, PAPPA, PCDH7, PCDHA10, PCDHA4, PCDHB2, PCDHB3, PCDHB5, PDGFD, PILRB,
PIWIL2, PLEKHD1, PLSCR4, POF1B, PPARGC1A, PRKCQ, PSG1, PSG3, PSG4, PSG6, PSG7, PSG8, PSG9, PSMB8, PTCHD1, RBMS3, RBMXL2, RFPL4B, RIMBP2, RIPK3, RPS6KA2, SAMD5, SBSPON, SCML4, SCN2A,
SESN3, SFMBT2, SH3BGRL, SLA2, SLC15A2, SLC6A1, SLFN11, SLFN13, SLPI, SMCO4, SNRPN, SNURF, SPATA22, STK32B, STPG2, SULT4A1, SYCP3, TBX18, TCEAL3, TCEAL5, TENM2, TEX29, TMEM200C, TMEM47, TRIM61,
TRPS1, UNC5C, UPK1B, VAMP5, VIPR2, VTCN1, WNT5B, ZIC1, ZNF454, ZNF667, ZNF804A, ZSCAN18, ZSCAN4

Gene set: PMC7363941-mmc8.xlsx-hTSC Vs tdhTSC Up In tdhTSC-Unnamed 0
Study: PMC7363941
